# pyridoxine deficiency anemia

Organism: Saccharomyces cerevisiae S288C
Source: Alliance of Genome Resources disease annotations
Evidence codes: IEA electronic annotation

A nutritional deficiency disease that is characterized by normocytic anemia associated with deficiency of pyridoxine (vitamin B6), and has material basis in decreased intake, malabsorption, increased clearance or breakdown, and certain medications (eg isoniazid).

Associated genes (1):
- SAH1 (adenosylhomocysteinase): implicated via orthology, IEA based on Ahcy (Rno)

Identifier: DOID:8455
Synonyms: pyridoxine deficiency; vitamin B6 deficiencies; vitamin B6 deficiency; vitamin B6 deficiency syndrome
Parent terms: is a anemia; is a Vitamin B Deficiency
